asparaginyl-tRNA aminoacylation (GO:0006421)
Homo sapiens, miEAA, GO Annotations indirect mature

microRNAs (77):
hsa-miR-3666 hsa-miR-543 hsa-miR-377-3p hsa-miR-6836-3p hsa-miR-1261 hsa-miR-5571-5p hsa-miR-16-5p hsa-miR-323b-3p hsa-miR-4796-3p hsa-miR-155-5p hsa-miR-20a-5p hsa-miR-188-5p hsa-miR-222-3p hsa-miR-6809-3p hsa-miR-26b-5p hsa-miR-6791-3p hsa-miR-4446-5p hsa-miR-4678 hsa-miR-8057 hsa-let-7f-5p hsa-miR-17-5p hsa-miR-5579-5p hsa-miR-4728-3p hsa-miR-3609 hsa-miR-890
hsa-miR-411-5p hsa-miR-6716-3p hsa-miR-5006-5p hsa-miR-6784-5p hsa-miR-6866-3p hsa-miR-584-5p hsa-miR-20b-5p hsa-miR-106b-5p hsa-miR-142-5p hsa-let-7b-5p hsa-miR-454-3p hsa-miR-3135b hsa-miR-4639-5p hsa-miR-526b-3p hsa-miR-4753-3p hsa-miR-4318 hsa-miR-136-5p hsa-miR-106a-5p hsa-miR-301b-3p hsa-miR-6829-3p hsa-miR-4295 hsa-miR-130a-3p hsa-miR-504-3p hsa-miR-331-3p hsa-miR-892a
hsa-miR-3662 hsa-miR-4430 hsa-miR-6763-3p hsa-miR-4693-5p hsa-miR-5001-3p hsa-miR-5590-3p hsa-miR-4284 hsa-miR-24-3p hsa-miR-93-5p hsa-miR-125a-3p hsa-miR-130b-3p hsa-miR-6873-5p hsa-miR-4755-3p hsa-miR-6778-3p hsa-miR-764 hsa-miR-3934-5p hsa-miR-3174 hsa-miR-106a-3p hsa-miR-3652 hsa-miR-3679-3p hsa-miR-122-5p hsa-miR-4724-3p hsa-miR-301a-3p hsa-miR-548ah-5p hsa-miR-519d-3p
hsa-miR-3713 hsa-miR-203a-3p
